protein targeting to peroxisome
Gallus gallus, Gene Ontology annotations

The process of directing proteins towards the peroxisome, usually using signals contained within the protein.

Identifier: GO:0006625
Synonyms: protein-peroxisome targeting
Parent terms: is a protein targeting; is a establishment of protein localization to peroxisome
Aspect: biological process
Evidence codes: IBA biological aspect of ancestor; IEA electronic annotation

Genes annotated directly (2):
- LONP2 (lon peptidase 2, peroxisomal): involved in, IBA; IEA
- ZFAND6 (zinc finger AN1-type containing 6): involved in, IBA; IEA

Genes annotated directly: involved in, IEA (5):
HACL1, LOC107049500, PEX1, PEX16, PEX6
